Organism: Rattus norvegicus
Source: Gene Ontology annotations
Aspect: biological process
Evidence codes: IBA biological aspect of ancestor; ISO sequence orthology; ISS sequence or structural similarity

Genes annotated directly (5):
- Bst2 (bone marrow stromal cell antigen 2): involved in, ISS; ISO
- Gpr146 (G protein-coupled receptor 146): acts upstream of or within, ISO
- Ifitm1 (interferon induced transmembrane protein 1): involved in, IBA; ISO
- Ifitm3 (interferon induced transmembrane protein 3): involved in, IBA; ISO
- Shfl (shiftless antiviral inhibitor of ribosomal frameshifting): involved in, ISS; ISO

Genes annotated directly: involved in, ISO (7):
Ifitm2 Ifnar2 Ikbke Plscr1 Stat1 Stat4 Xaf1

Further genes annotated to more specific terms (42):
Acod1 Aim2 Calm1 Calm2 Calm3 Camk2a Capn2 Cdc34 Ddx41 Gbp1 Gbp2 Gbp4 Gbp7 Hcn1 Htra2 Ifgga2l1 Ifgga4l Ifi214 Ifi47 Ifit1 Ifit3 Ifnar1 Ifnb1 Igtp Irf1
Irgm LOC102556096 LOC134483037 LOC148001820 Mavs Mnda Ndufa13 Oas1a Pnpt1 RGD1559575 Sting1 Tlr3 Traf3ip3 Trex1 Trim6 Ube2g2 Ube2k

GO term: response to interferon-beta
Any process that results in a change in state or activity of a cell or an organism (in terms of movement, secretion, enzyme production, gene expression, etc.) as a result of an interferon-beta stimulus. Interferon-beta is a type I interferon.
Identifier: GO:0035456
Synonyms: response to fiblaferon; response to fibroblast interferon; response to interferon beta
Parent terms: is a response to cytokine
Child terms with annotated genes: cellular response to interferon-beta (46)
